Organism: Homo sapiens
Source: GenCC gene-disease validity submissions

Genes (1):
- CYP24A1 (cytochrome P450 family 24 subfamily A member 1): strong (autosomal recessive, Labcorp Genetics (formerly Invitae)) PMID:21675912; strong (autosomal recessive, Laboratory for Molecular Medicine); definitive (autosomal recessive, G2P) PMID:21675912 PMID:24175086; definitive (autosomal recessive, ClinGen) PMID:10875271 PMID:21675912

Disease: hypercalcemia, infantile, 1
Identifier: MONDO:0020739
